Compound: Fraxinellone
Species: Homo sapiens
Database: Probes & Drugs

Targets (4):
- FTL (ferritin light chain): biochemical pActivity 4.5
- GAA (alpha glucosidase): biochemical pActivity 4.45
- RORC (RAR related orphan receptor C): biochemical pActivity 5.25
- TSHR (thyroid stimulating hormone receptor): biochemical pActivity 4.6
